BICR18
Homo sapiens, Harmonizome dataset CCLE Cell Line Gene Expression Profiles

cell line derived from upper_aerodigestive_tract (Cancer Cell Line Encyclopedia)

Set type: cell line
Association: gene-cell line associations by differential expression of gene across cell lines
Measurement: gene expression by microarray

High expression (290):
GLE1 ANXA2P2 FSHB TRUB2 MED27 EIF4E2 RAB14 PDE6D ECHS1 U2SURP GTF3C4 PSMB7 NDUFA8 INPP5A JAKMIP3 ZBTB12 CBY2 KRT6A IQCF1 PPP2R2D PRRC2B CFAP157 CCT4 GLRX3 PDCL
BCCIP SDR9C7 LRRC8A SUCLA2 TMEM174 MAPKAP1 NIBAN2 SPOUT1 ZBTB26 ZBTB34 ZBTB43 SENP2 SETX PRNT TMEM17 RNF7 RNASEH1 PPFIA1 OR7A5 DPM2 TRIP4 PCCB MRPS22 GPIHBP1 OIT3
ATR PTGES2 STYXL1 TBC1D13 GAPVD1 SLC7A8 PANX2 PFN2 UBE2DNL NMRAL2P MTG1 EVPL ACP1 LTO1 FBXW2 MYOZ1 PPP6C SWI5 COA6 TUBGCP2 FAS-AS1 CAPNS2 SRP68 SLC25A36 ODF2
WFDC9 PDCD10 BOD1L2 EIPR1 GOLGA2 FCN3 EEIG1 ALOX12 WDR45B DYNLL2 RBM18 MKI67 DNAH3 ATP6V1E2 PLK5 KYAT1 FOXB1 AAGAB TACO1 DHX32 PARL COPB2 ZER1 DBR1 QTRT2
CTSV ZNF511 LINC01618 HTR2C A2ML1 KRT77 WDR12 ZDHHC12 SLC25A25 LOC400620 FADD FBN2 KRT5 NUDT15 DIPK2A LOC283887 UROS AADACL2 LOC574538 TPCN2 PRPS1L1 OR5L2 PSPN ZNF79 PKN3
TMEM185A RNF13 PPP1R3A BRAF TNRC18 CELSR1 PAK3 GTSE1-DT CERS3 RPL10L MPV17L NPBWR1 NUFIP1 HPYR1 C20orf141 SRGAP3 ADH7 RALGPS1 GJB6 TTF1 PLAAT2 DUOXA1 OR2L13 COQ6 DELEC1
TRHR CSTA EFNA2 JMJD7 FGF10 PSMD7 SPATA31H1 SLC5A5 TMEM18 FOLH1 ANAPC11 EPC2 IRX4 RABGAP1 FOXN1 ESRG SUMO1 DGCR5 IGHMBP2 COMMD2 ANKRD26P3 IL36RN MRPS18A ADAM23 PCDH19
RAB1A SPRR3 TBCE CIZ1 ZNRF4 LOC100507530 TRAV10 PSMD5 TRAPPC12 TAS2R41 SOST SHISA6 DOLK PPP2CA KLHL40 CALB1 SOSTDC1 MDH2 MRPL21 CFHR5 AMDHD1 URM1 HLTF KARS1 ANGEL1
MYEOV S1PR5 POMT1 SCPEP1 FAM135A DLEC1 XPO1 RGS6 ZSCAN4 TDH LINC01555 RABEPK KRT13 GDPD2 AMN NR1D1 BRINP3 FKBP6 CCER1 NCK1 GBP6 ARMC8 NAA20 CHST7 TUBA1C
OXGR1 LRRC43 LINC00523 ENDOG PI3 IL20RB ATXN8OS NAXD HEATR1 SNX31 NUP214 C15orf32 SUPT3H LOC100506374 TBC1D29P PCA3 GSTA1 ATP1B3 RSPH14 PRDM11 CLDN17 SLC2A9 CT62 ZC3H15 LRRC27
ARMC7 PSMC5 USH1G RPS6KB1 CACNA1G LGALSL TRIM7 GPR27 SAMM50 SLC15A2 PIANP NPAS4 TFIP11 TLR2 CD209 SET CDK5RAP2 DDX3X TIGIT ARPC5L TMEM60 LOC253573 FOXE1 BANF2 TRPV3
LRRC4 HMX1 A4GALT LHX6 TMC2 ATP12A PKP1 KIAA1671 MIP HAT1 THSD7B COQ4 OR2H2 GGTA1P LOC100506082

Low expression (233):
SEC14L1, CLK1, SLC33A2, ZZZ3, PPIL3, MCEMP1, SLC17A5, USP33, TTC17, PYROXD1, G6PC3, SPIC, ZNF22-AS1, PROSER3, TMF1, TNFRSF14, FLJ32955, RASSF1, SPATA25, EDEM3, UBA3, ORC2, RCOR3, MZF1, MIER1,
CYTH2, IP6K1, LOC100506071, TOE1, ATXN3L, HTN1, MEDAG, CUTA, CCDC12, WAC, CGGBP1, YME1L1, PCNT, DCAF8, TANK, NFYA, AP3M1, C3orf38, NME6, DXO, ZNF91, ZNF580, H4C1, PTAR1, KLHL18,
PTP4A2, RBM17, NIF3L1, B3GALT6, IP6K2, POLI, LOC100286922, POGK, TIA1, SMC5, ARIH2, NDUFAF3, ZFAND2B, SMARCC1, JTB, KDSR, MARCHF7, ERICH6, MROH9, RBM15B, MRPS21, TMEM115, PPP1R10, BLZF1, ATP6V1D,
CC2D1B, ZC3H14, CHMP2B, SDHC, SIRPG, KIF5B, STAM, MYO3B, PRR3, MPC2, PRPF18, TOR1AIP2, CALM1, STK36, NDUFA7, PSMD14, THAP1, ZKSCAN3, ZNF358, APEH, OR3A1, IL4, HNRNPU, TFF3, ANKRD36BP2,
HINT2, KIN, TMEM267, MMAA, SEC22B, LYSMD1, EIF2S3, ZNF37BP, QRICH1, TASOR2, NSUN6, LCP2, EEF1A1, ELP6, MST1L, MBD1, NKAP, SUCO, PPP4R2, OTUD4, RYBP, SP3, EPG5, NACA2, HCG18,
C17orf78, PTRHD1, MED29, SETD2, NDUFA1, ACBD5, TBR1, DHPS, CIRSR, ANGPTL1, NICN1, KIF9, MAU2, COL20A1, BPHL, AFG2B, PIH1D1, LYZL4, CLCN6, AVEN, PMVK, HSPA1A, MANF, LOC441666, ABL1,
MASTL, AKAP17A, CUL2, KYAT3, ZNF771, ZNF620, SMAD2, UAP1, DPM3, MTMR10, IL20, ACSM5, FBXO46, DHX30, PALS1, MEOX2, CNOT10, USP4, CSAD, FCMR, BTBD1, TYK2, NPRL2, CCNY, C3orf62,
EBLN2, AK2, TRIM11, INPPL1, TRIM27, FAAP20, RPP30, NSRP1, CCDC158, ENAM, LINC00323, IER3IP1, ATF5, RBM5, ANXA13, COPS9, HAO1, MAP4, PCBP2, E2F3, SF3A3, ST20, CYB561D2, ANKRD13C, AGPAT1,
ANKRD26, PIWIL2, SCAF11, TRDMT1, RBBP4, GDI2, SRSF8, INTS3, RIPK1, ATF2, LARP4B, SCYL3, THOC2, DNPH1, TPM3, NR2C2, HJV, RBM6, GPANK1, LILRB1, PAFAH1B2, EIF1, RIMOC1, KRTAP4-9, RPL28,
KLHL20, DNAJC21, GORAB, BTN2A1, MACF1, GGN, H2AZ2, SLC20A1
